Gene list: TEMOZOLOMIDE
Species: Homo sapiens
Database: Enrichr library DGIdb Drug Targets 2024
Set type: protein targets of a drug or compound
Resource: https://dgidb.org/

Genes (17):
- ALK (ALK receptor tyrosine kinase)
- ARID1A (AT-rich interaction domain 1A)
- ATM (ATM serine/threonine kinase)
- ATRX (ATRX chromatin remodeler)
- BRCA2 (BRCA2 DNA repair associated)
- CDKN2A (cyclin dependent kinase inhibitor 2A)
- CSF2 (colony stimulating factor 2)
- H2AX (H2A.X variant histone)
- IDH1 (isocitrate dehydrogenase (NADP(+)) 1)
- MGMT (O-6-methylguanine-DNA methyltransferase)
- MSH6 (mutS homolog 6)
- MYC (MYC proto-oncogene, bHLH transcription factor)
- PIK3CA (phosphatidylinositol-4,5-bisphosphate 3-kinase catalytic subunit alpha)
- PRL (prolactin)
- PTEN (phosphatase and tensin homolog)
- SLFN11 (schlafen family member 11)
- TP53 (tumor protein p53)
